lumenal side of endoplasmic reticulum membrane
Rattus norvegicus, Gene Ontology annotations

The leaflet of the endoplasmic reticulum membrane that faces the lumen, including any protein embedded in, attached to, or peripherally associated with it.

Identifier: GO:0098553
Parent terms: is a lumenal side of membrane; part of endoplasmic reticulum membrane
Aspect: cellular component
Evidence codes: IBA biological aspect of ancestor; IEA electronic annotation; ISO sequence orthology; ISS sequence or structural similarity

Genes annotated directly (5):
- Hm13 (histocompatibility minor 13): located in, ISO
- Sppl2a (signal peptide peptidase-like 2A): located in, ISO
- Sppl2b (signal peptide peptidase-like 2B): is active in, IBA | located in, ISS; ISO
- Sppl2c (signal peptide peptidase like 2C): is active in, IBA | located in, ISO
- Sppl3 (signal peptide peptidase like 3): located in, ISO

Genes annotated directly: located in, IEA (40):
H2-m10.6l H2-q7-ps1 RT1-A RT1-A1 RT1-A2 RT1-A3 RT1-CE1 RT1-CE10 RT1-CE11 RT1-CE12 RT1-CE13 RT1-CE14 RT1-CE15 RT1-CE16 RT1-CE2 RT1-CE3 RT1-CE4 RT1-CE5 RT1-Cl RT1-L3 RT1-M1-2 RT1-M1-4 RT1-M1-5 RT1-M2 RT1-M3-1
RT1-M4 RT1-M5 RT1-M6-1 RT1-M6-2 RT1-N1 RT1-N2 RT1-N3 RT1-O1 RT1-O1l1 RT1-S2 RT1-S3 RT1-T18 RT1-T24-1 RT1-T24-3 RT1-T24-4
